# Glutamatergic synapse

Organism: Rattus norvegicus
Source: miEAA, KEGG mature

microRNAs (10):
rno-miR-181a-5p rno-miR-30e-5p rno-miR-34a-5p rno-miR-132-3p rno-miR-7a-5p rno-miR-135a-5p rno-miR-290 rno-miR-499-5p rno-miR-139-5p rno-miR-327
